positive regulation of collateral sprouting
Homo sapiens, miEAA, miRPathDB GO Biological process mature

microRNAs (1):
- hsa-miR-1-3p
